Transcription factor: RARA (retinoic acid receptor alpha) (part 2 of 4)
Species: Homo sapiens
Database: TFLink, small- and large-scale evidence

Targets, continued:
ECE1, ECE2, ECH1, ECHDC1, ECHDC2, ECHS1, ECI1, ECI2, ECM1, ECPAS, ECSIT, ECT2, EDA, EDARADD, EDC3, EDC4, EDDM13, EDEM1, EDEM2, EDEM3, EDF1, EDN1, EDN2, EDN3, EDRF1,
EEA1, EED, EEF1A1, EEF1A2, EEF1AKMT1, EEF1AKMT2, EEF1AKMT3, EEF1AKMT4, EEF1AKMT4-ECE2, EEF1B2, EEF1D, EEF1E1, EEF1E1-BLOC1S5, EEF1G, EEF2, EEF2K, EEF2KMT, EEFSEC, EEIG1, EEIG2, EEPD1, EFCAB10, EFCAB11, EFCAB12, EFCAB13,
EFCAB14, EFCAB5, EFCAB7, EFEMP1, EFEMP2, EFHB, EFHC1, EFHD1, EFHD2, EFL1, EFNA1, EFNA3, EFNA4, EFNA5, EFNB1, EFNB2, EFR3A, EFR3B, EFS, EFTUD2, EGFL7, EGLN1, EGLN2, EGLN3, EGR1,
EGR2, EGR3, EHBP1, EHBP1L1, EHD1, EHD2, EHD3, EHD4, EHHADH, EHMT1, EHMT2, EI24, EID1, EID2, EID2B, EIF1, EIF1AD, EIF1AX, EIF1B, EIF2A, EIF2AK1, EIF2AK2, EIF2AK3, EIF2AK4, EIF2B1,
EIF2B2, EIF2B3, EIF2B4, EIF2B5, EIF2D, EIF2S1, EIF2S2, EIF2S3, EIF3A, EIF3B, EIF3D, EIF3E, EIF3F, EIF3G, EIF3H, EIF3I, EIF3J, EIF3K, EIF3L, EIF3M, EIF4A1, EIF4A2, EIF4A3, EIF4B, EIF4E,
EIF4E1B, EIF4E2, EIF4E3, EIF4EBP1, EIF4EBP2, EIF4EBP3, EIF4ENIF1, EIF4G1, EIF4G2, EIF4G3, EIF4H, EIF5, EIF5A, EIF5A2, EIF5B, EIF6, EIPR1, ELAC1, ELAC2, ELANE, ELAPOR1, ELAPOR2, ELAVL1, ELAVL3, ELAVL4,
ELF1, ELF2, ELF3, ELF4, ELFN1, ELFN2, ELK1, ELK3, ELK4, ELL, ELL2, ELL3, ELMO1, ELMO2, ELMO3, ELMOD1, ELMOD2, ELMOD3, ELN, ELOA, ELOA2, ELOB, ELOC, ELOF1, ELOVL1,
ELOVL3, ELOVL5, ELOVL6, ELOVL7, ELP1, ELP2, ELP3, ELP4, ELP5, ELP6, EMB, EMC1, EMC10, EMC2, EMC3, EMC4, EMC6, EMC7, EMC8, EMC9, EMD, EME1, EME2, EMG1, EMID1,
EMILIN1, EMILIN2, EML1, EML2, EML3, EML4, EML5, EML6, EMP1, EMP3, EMSY, EMX1, EMX2, EN2, ENAH, ENC1, ENDOG, ENDOV, ENG, ENGASE, ENHO, ENKD1, ENKUR, ENO1, ENO2,
ENO3, ENOPH1, ENOSF1, ENOX1, ENOX2, ENPP2, ENPP3, ENPP5, ENSA, ENTPD1, ENTPD2, ENTPD4, ENTPD5, ENTPD6, ENTPD7, ENTPD8, ENTR1, ENTREP2, ENTREP3, ENY2, EOGT, EOLA1, EOLA2, EOMES, EP300,
EP400, EP400P1, EPAS1, EPB41, EPB41L1, EPB41L2, EPB41L3, EPB41L4A, EPB41L4B, EPB41L5, EPB42, EPC1, EPC2, EPCAM, EPCIP, EPDR1, EPG5, EPHA1, EPHA2, EPHA5, EPHA6, EPHA7, EPHB2, EPHB3, EPHB4,
EPHB6, EPHX1, EPHX2, EPHX3, EPM2A, EPM2AIP1, EPN1, EPN2, EPN3, EPO, EPOR, EPPK1, EPRS1, EPS15, EPS15L1, EPS8, EPS8L1, EPS8L2, ERAL1, ERAP1, ERAP2, ERBB2, ERBB3, ERBIN, ERC1,
ERCC1, ERCC2, ERCC3, ERCC4, ERCC5, ERCC6, ERCC6L, ERCC6L2, ERCC8, ERF, ERFE, ERFL, ERG, ERG28, ERGIC1, ERGIC2, ERGIC3, ERH, ERI1, ERI2, ERI3, ERICH1, ERICH6, ERLEC1, ERLIN1,
ERLIN2, ERLN, ERMAP, ERMARD, ERMP1, ERN1, ERN2, ERO1A, ERO1B, ERP29, ERP44, ERRFI1, ERV3-1, ERVK3-1, ESAM, ESCO1, ESCO2, ESD, ESF1, ESPL1, ESPN, ESPNL, ESR1, ESR2, ESRP1,
ESRP2, ESRRA, ESRRB, ESRRG, ESS2, ESYT1, ESYT2, ESYT3, ETAA1, ETF1, ETFA, ETFB, ETFBKMT, ETFDH, ETFRF1, ETHE1, ETNK1, ETNK2, ETNPPL, ETS1, ETS2, ETV1, ETV2, ETV3, ETV4,
ETV5, ETV6, ETV7, EVA1A, EVA1B, EVC, EVI5, EVI5L, EVL, EVPL, EVPLL, EWSR1, EXD1, EXD2, EXD3, EXO1, EXO5, EXOC1, EXOC2, EXOC3, EXOC3L1, EXOC3L4, EXOC4, EXOC5, EXOC6,
EXOC6B, EXOC7, EXOC8, EXOG, EXOSC1, EXOSC10, EXOSC2, EXOSC3, EXOSC4, EXOSC5, EXOSC6, EXOSC7, EXOSC8, EXOSC9, EXPH5, EXT1, EXT2, EXTL1, EXTL2, EXTL3, EYA3, EYS, EZH1, EZH2, EZR,
F10, F11, F11R, F12, F13B, F2, F2R, F2RL3, F3, F5, F7, F8, FA2H, FAABTP, FAAH, FAAH2, FAAP100, FAAP20, FAAP24, FABP1, FABP3, FABP5, FABP6, FADD, FADS1,
FADS2, FADS3, FAF1, FAF2, FAH, FAHD1, FAHD2A, FAIM, FAM107B, FAM110A, FAM110B, FAM110C, FAM111A, FAM111B, FAM114A1, FAM114A2, FAM117A, FAM117B, FAM120A, FAM120AOS, FAM120B, FAM120C, FAM124A, FAM131A, FAM131B,
FAM133B, FAM135A, FAM135B, FAM13A, FAM13B, FAM13C, FAM149A, FAM149B1, FAM151B, FAM156A, FAM161A, FAM161B, FAM162A, FAM163B, FAM167A, FAM168A, FAM168B, FAM169A, FAM171A2, FAM174B, FAM174C, FAM177A1, FAM178B, FAM181A, FAM182B,
FAM184A, FAM185A, FAM186A, FAM187A, FAM193A, FAM193B, FAM199X, FAM204A, FAM20A, FAM20B, FAM20C, FAM216A, FAM217A, FAM217B, FAM218A, FAM219A, FAM219B, FAM220A, FAM221B, FAM222A, FAM222B, FAM227A, FAM227B, FAM228A, FAM228B,
FAM229A, FAM229B, FAM234A, FAM234B, FAM237A, FAM240C, FAM241A, FAM24B, FAM32A, FAM3A, FAM3B, FAM3C, FAM3D, FAM43A, FAM43B, FAM47E, FAM50A, FAM50B, FAM53A, FAM53B, FAM53C, FAM76A, FAM76B, FAM78A, FAM81A,
FAM86B1, FAM86B2, FAM86C1P, FAM89A, FAM89B, FAM8A1, FAM90A26, FAM91A1, FAM9A, FAN1, FANCA, FANCB, FANCC, FANCD2, FANCD2OS, FANCE, FANCG, FANCI, FANCL, FANCM, FANK1, FAR1, FAR2, FARP1, FARP2,
FARS2, FARSA, FAS, FASLG, FASN, FASTK, FASTKD1, FASTKD2, FASTKD3, FASTKD4, FASTKD5, FAT1, FAT3, FAU, FAXDC2, FBF1, FBH1, FBL, FBLIM1, FBLL1, FBLN1, FBLN5, FBLN7, FBN1, FBN3,
FBP1, FBP2, FBRS, FBRSL1, FBXL12, FBXL13, FBXL14, FBXL15, FBXL16, FBXL17, FBXL18, FBXL19, FBXL2, FBXL20, FBXL3, FBXL4, FBXL5, FBXL6, FBXL8, FBXL9P, FBXO10, FBXO11, FBXO15, FBXO16, FBXO17,
FBXO2, FBXO21, FBXO22, FBXO24, FBXO25, FBXO27, FBXO28, FBXO3, FBXO30, FBXO31, FBXO32, FBXO33, FBXO34, FBXO36, FBXO38, FBXO4, FBXO41, FBXO42, FBXO43, FBXO44, FBXO45, FBXO46, FBXO48, FBXO5, FBXO6,
FBXO7, FBXO9, FBXW11, FBXW2, FBXW4, FBXW5, FBXW7, FBXW8, FBXW9, FCER1G, FCGR2A, FCGRT, FCHO1, FCHO2, FCHSD1, FCHSD2, FCMR, FCN1, FCRL1, FCRL6, FCRLA, FCRLB, FCSK, FDFT1, FDPS,
FDX1, FDX2, FDXACB1, FDXR, FECH, FEM1A, FEM1B, FEM1C, FEN1, FER, FERD3L, FERMT1, FERMT2, FERMT3, FES, FEV, FFAR2, FFAR3, FGA, FGB, FGD2, FGD3, FGD4, FGD6, FGF11,
FGF13, FGF14, FGF16, FGF17, FGF18, FGF8, FGF9, FGFBP1, FGFBP2, FGFR1, FGFR1OP2, FGFR2, FGFR3, FGFR4, FGFRL1, FGG, FGGY, FGL1, FGR, FH, FHAD1, FHDC1, FHIP1A, FHIP1B, FHIP2A,
FHIP2B, FHIT, FHL1, FHL2, FHL3, FHOD1, FIBCD1, FIBP, FICD, FIG4, FIGNL1, FIGNL2, FILIP1L, FIMP1, FIP1L1, FIRRM, FIS1, FITM1, FITM2, FIZ1, FJX1, FKBP10, FKBP11, FKBP14, FKBP15,
FKBP1A, FKBP1B, FKBP2, FKBP3, FKBP4, FKBP5, FKBP7, FKBP8, FKBPL, FKRP, FKSG59, FKSG63, FKTN, FLAD1, FLCN, FLI1, FLII, FLNA, FLNB, FLOT1, FLOT2, FLRT2, FLT3, FLT3LG, FLVCR1,
FLVCR2, FLYWCH1, FLYWCH2, FMC1, FMN1, FMNL1, FMNL2, FMNL3, FMO2, FMO5, FMR1, FN1, FN3K, FN3KRP, FNBP1, FNBP1L, FNBP4, FNDC11, FNDC3A, FNDC3B, FNDC8, FNIP1, FNIP2, FNTA, FNTB,
FOCAD, FOLH1, FOLR2, FOS, FOSB, FOSL1, FOSL2, FOXA1, FOXA2, FOXA3, FOXB1, FOXC1, FOXD1, FOXF1, FOXH1, FOXI1, FOXI2, FOXJ1, FOXJ2, FOXJ3, FOXK1, FOXK2, FOXL1, FOXL2, FOXL2NB,
FOXM1, FOXN2, FOXN3, FOXN4, FOXO1, FOXO3, FOXO4, FOXO6, FOXP1, FOXP2, FOXP3, FOXP4, FOXQ1, FOXRED1, FOXRED2, FPGS, FPGT, FPR1, FRA10AC1, FRAS1, FRAT1, FRAT2, FREM1, FREM3, FREY1,
FRG1, FRK, FRMD1, FRMD3, FRMD4A, FRMD4B, FRMD5, FRMD6, FRMD8, FRMPD1, FRMPD4, FRRS1, FRS2, FRS3, FRY, FRYL, FSAF1, FSCN1, FSCN2, FSCN3, FSD1, FSD1L, FSD2, FSIP1, FSIP2,
FST, FSTL1, FSTL3, FSTL4, FTCD, FTCDNL1, FTH1, FTL, FTO, FTSJ1, FTSJ3, FUBP1, FUBP3, FUCA1, FUCA2, FUNDC1, FUNDC2, FUOM, FURIN, FUS, FUT4, FUT5, FUT6, FUT7, FUT8,
FUZ, FXN, FXR1, FXR2, FXYD1, FXYD2, FXYD3, FXYD5, FXYD6, FXYD7, FYB1, FYCO1, FYN, FYRD1, FYTTD1, FZD1, FZD2, FZD3, FZD4, FZD5, FZD6, FZD7, FZD9, FZR1, G0S2,
G2E3, G3BP1, G3BP2, G6PC1, G6PC3, G6PD, GAA, GAB1, GAB2, GAB3, GABARAP, GABARAPL1, GABARAPL2, GABBR1, GABBR2, GABPA, GABPB1, GABRA1, GABRA2, GABRA4, GABRB1, GABRB2, GABRB3, GABRD, GABRE,
GABRP, GABRQ, GAD1, GAD2, GADD45A, GADD45B, GADD45G, GADD45GIP1, GAK, GAL3ST1, GAL3ST2, GALC, GALE, GALK1, GALK2, GALM, GALNS, GALNT1, GALNT10, GALNT11, GALNT12, GALNT14, GALNT17, GALNT18, GALNT2,
GALNT3, GALNT4, GALNT6, GALNT7, GALNT9, GALP, GALR2, GALT, GAMT, GAN, GANAB, GANC, GAPDH, GAPT, GAPVD1, GAR1, GAREM1, GARIN5A, GARIN5B, GARNL3, GARRE1, GARS1, GART, GAS1, GAS2,
GAS2L1, GAS2L3, GAS6, GAS7, GASK1A, GASK1B, GATA2, GATA3, GATA4, GATA5, GATA6, GATAD1, GATAD2A, GATAD2B, GATB, GATC, GATD1, GATD3, GATD3B, GATM, GBA1, GBA2, GBF1, GBGT1, GBP4,
GBX1, GBX2, GCA, GCAT, GCC1, GCC2, GCDH, GCFC2, GCGR, GCH1, GCHFR, GCKR, GCLC, GCLM, GCN1, GCNT1, GCNT2, GCNT3, GCSAM, GCSAML, GCSH, GDA, GDAP1, GDAP1L1, GDAP2,
GDE1, GDF15, GDF5, GDF6, GDF7, GDF9, GDI1, GDI2, GDPD1, GDPD3, GDPD5, GDPGP1, GEM, GEMIN4, GEMIN5, GEMIN6, GEMIN7, GEMIN8, GEN1, GET1, GET3, GET4, GFAP, GFER, GFI1,
GFI1B, GFM1, GFM2, GFOD1, GFOD2, GFPT1, GFPT2, GFRA2, GFRA3, GFUS, GGA1, GGA2, GGA3, GGACT, GGCT, GGCX, GGH, GGN, GGNBP2, GGPS1, GGT1, GGT5, GGT6, GGT7, GHDC,
GHITM, GHR, GHRL, GHSR, GID4, GID8, GIGYF1, GIGYF2, GIMAP1, GIMAP1-GIMAP5, GIMAP5, GIMAP6, GIMAP8, GIN1, GINM1, GINS1, GINS2, GINS3, GINS4, GIPC1, GIPC2, GIPR, GIT1, GIT2, GJA3,
GJA4, GJB1, GJB2, GJB6, GJC1, GJC3, GJD2, GK, GK5, GKAP1, GLA, GLB1, GLB1L, GLB1L3, GLCCI1, GLCE, GLDN, GLE1, GLG1, GLI1, GLI3, GLI4, GLIPR1, GLIPR1L1, GLIPR1L2,
GLIPR2, GLIS1, GLIS2, GLIS3, GLMN, GLMP, GLO1, GLOD4, GLRA1, GLRA2, GLRA3, GLRX, GLRX2, GLRX3, GLRX5, GLS, GLS2, GLT8D1, GLT8D2, GLTP, GLTPD2, GLUD1, GLUL, GLYATL1, GLYCTK,
GLYR1, GM2A, GMCL1, GMDS, GMEB1, GMEB2, GMFB, GMFG, GMIP, GMNN, GMPPA, GMPPB, GMPR, GMPR2, GMPS, GNA11, GNA12, GNA13, GNA15, GNAI1, GNAI2, GNAI3, GNAL, GNAO1, GNAQ,
GNAS, GNAT2, GNAZ, GNB1, GNB1L, GNB2, GNB4, GNB5, GNE, GNG10, GNG12, GNG2, GNG3, GNG4, GNG5, GNG7, GNGT2, GNL1, GNL2, GNL3, GNMT, GNPAT, GNPDA1, GNPDA2, GNPNAT1,
GNPTAB, GNPTG, GNRH2, GNS, GOLGA1, GOLGA2, GOLGA3, GOLGA4, GOLGA5, GOLGA7, GOLGA7B, GOLGA8A, GOLGA8B, GOLGB1, GOLIM4, GOLM1, GOLM2, GOLPH3, GOLPH3L, GOLT1A, GOLT1B, GON4L, GON7, GOPC, GORAB,
GORASP1, GORASP2, GOSR1, GOSR2, GOT1, GOT2, GP6, GPAA1, GPALPP1, GPAM, GPANK1, GPAT3, GPAT4, GPATCH1, GPATCH11, GPATCH2, GPATCH2L, GPATCH3, GPATCH4, GPATCH8, GPBAR1, GPBP1, GPBP1L1, GPC1, GPC2,
GPC4, GPC5, GPC6, GPCPD1, GPD1, GPD1L, GPD2, GPER1, GPHN, GPHRA, GPHRB, GPI, GPKOW, GPLD1, GPN1, GPN2, GPN3, GPR107, GPR108, GPR12, GPR132, GPR137, GPR137B, GPR137C, GPR141,
GPR146, GPR155, GPR157, GPR158, GPR160, GPR162, GPR17, GPR176, GPR18, GPR180, GPR19, GPR21, GPR25, GPR26, GPR3, GPR35, GPR37L1, GPR39, GPR6, GPR61, GPR63, GPR68, GPR75, GPR83, GPR85,
GPRC5A, GPRC5B, GPRC5C, GPRIN1, GPRIN2, GPRIN3, GPS1, GPS2, GPSM1, GPSM2, GPSM3, GPT, GPT2, GPX1, GPX2, GPX4, GRAMD1A, GRAMD1B, GRAMD1C, GRAMD2B, GRAMD4, GRAP2, GRB10, GRB2, GRB7,
GREB1, GREB1L, GREM1, GREM2, GREP1, GRHL1, GRHL2, GRHL3, GRHPR, GRIA1, GRIA2, GRIA4, GRID1, GRIFIN, GRIK1, GRIK4, GRIK5, GRIN1, GRIN2B, GRIN2D, GRIN3A, GRINA, GRIP1, GRIP2, GRIPAP1,
GRK1, GRK2, GRK3, GRK4, GRK5, GRK6, GRM1, GRM2, GRM4, GRM6, GRM8, GRN, GRP, GRPEL1, GRPEL2, GRSF1, GRTP1, GRWD1, GSAP, GSC, GSDMA, GSDMB, GSDMD, GSE1, GSK3A,
GSK3B, GSKIP, GSN, GSPT1, GSR, GSS, GSTA4, GSTCD, GSTK1, GSTM2, GSTM4, GSTO1, GSTO2, GSTP1, GSTZ1, GSX1, GSX2, GTF2A1, GTF2A2, GTF2B, GTF2E1, GTF2E2, GTF2F1, GTF2F2, GTF2H1,
GTF2H2C, GTF2H3, GTF2H4, GTF2H5, GTF2I, GTF2IRD1, GTF2IRD2B, GTF3A, GTF3C1, GTF3C2, GTF3C3, GTF3C4, GTF3C5, GTF3C6, GTPBP1, GTPBP10, GTPBP2, GTPBP3, GTPBP4, GTPBP6, GTPBP8, GTSE1, GTSF1, GUCA1A, GUCA2A,
GUCD1, GUCY1A2, GUCY2D, GUF1, GUK1, GUSB, GVQW3, GXYLT1, GXYLT2, GYG1, GYG2, GYPC, GYS1, GYS2, GZF1, GZMM, H1-0, H1-10, H1-2, H1-3, H1-4, H2AC11, H2AC12, H2AC20, H2AC21,
H2AC25, H2AC4, H2AC6, H2AC7, H2AX, H2AZ1, H2AZ2, H2BC11, H2BC12, H2BC13, H2BC15, H2BC17, H2BC21, H2BC26, H2BC3, H2BC4, H2BC5, H2BC9, H3-3A, H3C1, H4C1, H6PD, HAAO, HABP4, HACD1,
HACD2, HACD3, HACD4, HACE1, HACL1, HACL2, HADH, HADHA, HADHB, HAGH, HAGHL, HAL, HAMP, HAND2, HAPLN1, HAPLN2, HAPSTR1, HARBI1, HARS1, HARS2, HAS3, HASPIN, HAT1, HAUS1, HAUS2,
HAUS3, HAUS4, HAUS5, HAUS6, HAUS7, HAUS8, HAVCR1, HAVCR2, HAX1, HBEGF, HBP1, HBS1L, HCAR1, HCCS, HCFC1, HCFC1R1, HCFC2, HCK, HCN2, HCN3, HCST, HDAC1, HDAC10, HDAC11, HDAC2,
HDAC3, HDAC4, HDAC5, HDAC6, HDAC7, HDAC9, HDDC3, HDGF, HDGFL2, HDGFL3, HDHD2, HDHD3, HDHD5, HDIP1, HDLBP, HEATR3, HEATR4, HEATR5A, HEATR5B, HEBP1, HEBP2, HECA, HECTD1, HECTD2, HECTD3,
HECTD4, HECW1, HECW2, HEG1, HELB, HELLS, HELQ, HELZ, HELZ2, HEMK1, HEMK2, HENMT1, HEPACAM2, HEPHL1, HERC1, HERC3, HERC4, HERC5, HERC6, HERPUD1, HERPUD2, HES1, HES2, HES3, HES4,
HES5, HES6, HESX1, HEXA, HEXB, HEXD, HEXIM1, HEXIM2, HEY1, HEYL, HFE, HGD, HGFAC, HGH1, HGS, HGSNAT, HHAT, HHATL, HHEX, HIBADH, HIBCH, HIC1, HIC2, HID1, HIF1A,
HIF1AN, HIF3A, HIGD1A, HIGD2A, HIGD2B, HIKESHI, HILPDA, HINFP, HINT1, HINT2, HINT3, HIP1, HIP1R, HIPK1, HIPK2, HIPK3, HIRA, HIRIP3, HIVEP1, HIVEP2, HIVEP3, HJURP, HJV, HK1, HK2,
HK3, HLA-A, HLA-B, HLA-C, HLA-DMA, HLA-DMB, HLA-DPA1, HLA-DPB1, HLA-F, HLCS, HLF, HLTF, HLX, HM13, HMBOX1, HMBS, HMCES, HMCN2, HMG20A, HMG20B, HMGA1, HMGA2, HMGB1, HMGB2, HMGB3,
HMGCL, HMGCLL1, HMGCR, HMGCS1, HMGCS2, HMGN1, HMGN2, HMGN3, HMGN4, HMGXB3, HMGXB4, HMHB1, HMMR, HMOX1, HMOX2, HMSD, HMX2, HMX3, HNF1A, HNF1B, HNF4A, HNF4G, HNMT, HNRNPA0, HNRNPA1,
HNRNPA2B1, HNRNPA3, HNRNPAB, HNRNPC, HNRNPD, HNRNPDL, HNRNPF, HNRNPH1, HNRNPH2, HNRNPH3, HNRNPK, HNRNPL, HNRNPLL, HNRNPM, HNRNPR, HNRNPU, HNRNPUL1, HNRNPUL2, HNRNPUL2-BSCL2, HOGA1, HOMER1, HOMER2, HOMER3, HOMEZ, HOOK1,
HOOK2, HOOK3, HORMAD1, HORMAD2, HOXA1, HOXA10, HOXA11, HOXA13, HOXA3, HOXA4, HOXA5, HOXA6, HOXA7, HOXA9, HOXB1, HOXB3, HOXB4, HOXB5, HOXB6, HOXB7, HOXC10, HOXC4, HOXC5, HOXC6, HOXC9,
HOXD11, HOXD12, HOXD4, HOXD8, HOXD9, HP, HP1BP3, HPCA, HPCAL1, HPCAL4, HPD, HPDL, HPF1, HPGD, HPN, HPR, HPRT1, HPS1, HPS3, HPS4, HPS5, HPS6, HPSE, HPX, HR,
HRAS, HRC, HRCT1, HRG, HRH1, HRH2, HRH3, HRK, HROB, HS1BP3, HS2ST1, HS3ST1, HS3ST2, HS3ST3B1, HS3ST5, HS6ST1, HSBP1, HSBP1L1, HSCB, HSD11B1L, HSD11B2, HSD17B1, HSD17B10, HSD17B11, HSD17B12,
HSD17B14, HSD17B2, HSD17B4, HSD17B6, HSD17B7, HSD17B8, HSD3B7, HSDL1, HSDL2, HSF1, HSF2, HSF2BP, HSF4, HSH2D, HSP90AA1, HSP90AB1, HSP90B1, HSPA13, HSPA14, HSPA1A, HSPA1B, HSPA4, HSPA4L, HSPA5, HSPA6,
HSPA8, HSPA9, HSPB1, HSPB6, HSPB7, HSPB8, HSPB9, HSPBAP1, HSPBP1, HSPD1, HSPE1, HSPE1-MOB4, HSPG2, HSPH1, HTATIP2, HTATSF1, HTD2, HTR1A, HTR3E, HTR5A, HTR6, HTR7, HTRA2, HTT, HUS1,
HUS1B, HUWE1, HYAL2, HYAL3, HYAL4, HYCC1, HYCC2, HYI, HYKK, HYLS1, HYOU1, HYPK, IAH1, IARS1, IARS2, IBA57, IBSP, IBTK, ICA1, ICA1L, ICAM1, ICAM2, ICAM3, ICAM4, ICAM5,
ICE1, ICE2, ICMT, ID1, ID2, ID3, IDE, IDH1, IDH2, IDH3A, IDH3B, IDH3G, IDI1, IDNK, IDS, IDUA, IER2, IER3, IER3IP1, IER5, IER5L, IFFO1, IFFO2, IFI16, IFI27L1,
IFI27L2, IFI30, IFI35, IFI44L, IFI6, IFIH1, IFIT3, IFIT5, IFITM1, IFITM2, IFNA2, IFNAR1, IFNAR2, IFNGR1, IFNGR2, IFNLR1, IFRD1, IFRD2, IFT122, IFT140, IFT172, IFT20, IFT22, IFT25, IFT27,
IFT38, IFT43, IFT46, IFT52, IFT54, IFT56, IFT57, IFT70A, IFT70B, IFT74, IFT80, IFT81, IFT88, IFTAP, IGBP1, IGDCC3, IGF1R, IGF2BP1, IGF2BP2, IGF2BP3, IGF2R, IGFALS, IGFBP1, IGFBP2, IGFBP4,
IGFBP6, IGFBP7, IGFBPL1, IGFL4, IGFLR1, IGHD3-10, IGHD3-3, IGHD3-9, IGHG1, IGHJ3, IGHJ4, IGHMBP2, IGHV3-16, IGHV3-35, IGKC, IGKV1OR2-108, IGLJ1, IGLJ4, IGLJ5, IGLL1, IGLV1-36, IGLV1-47, IGLV3-9, IGLV4-69, IGLV6-57,
IGSF10, IGSF11, IGSF23, IGSF3, IGSF5, IHH, IK, IKBIP, IKBKB, IKBKE, IKBKG, IKZF1, IKZF2, IKZF3, IKZF4, IKZF5, IL10, IL10RA, IL10RB, IL11, IL11RA, IL12A, IL12B, IL12RB1, IL12RB2,
IL13RA1, IL15RA, IL16, IL17B, IL17D, IL17RA, IL17RB, IL17RC, IL17RD, IL17RE, IL18R1, IL19, IL1B, IL1R1, IL1RAP, IL1RN, IL2, IL21R, IL23A, IL26, IL27RA, IL2RB, IL2RG, IL32, IL34,
IL3RA, IL40, IL4I1, IL4R, IL5, IL5RA, IL6, IL6R, IL6ST, IL7, IL7R, ILDR2, ILF2, ILF3, ILK, ILKAP, ILRUN, IMMP1L, IMMP2L, IMMT, IMP3, IMP4, IMPA1, IMPA2, IMPACT,
IMPDH1, IMPDH2, IMPG1, INA, INAFM1, INAFM2, INAVA, INCA1, INCENP, INF2, ING1, ING2, ING3, ING4, ING5, INHA, INHBA, INHBE, INIP, INKA1, INKA2, INO80, INO80B, INO80B-WBP1, INO80C,
INO80D, INO80E, INPP1, INPP4A, INPP4B, INPP5A, INPP5B, INPP5D, INPP5E, INPP5F, INPP5K, INPPL1, INS, INSC, INSIG1, INSIG2, INSM1, INSR, INSRR, INSYN1, INTS1, INTS10, INTS11, INTS12, INTS13,
INTS14, INTS15, INTS2, INTS3, INTS4, INTS5, INTS6, INTS6L, INTS7, INTS8, INTS9, INTU, INVS, IP6K1, IP6K2, IPCEF1, IPMK, IPO11, IPO13, IPO4, IPO5, IPO7, IPO8, IPO9, IPPK,
IQANK1, IQCB1, IQCC, IQCE, IQCH, IQCK, IQCN, IQGAP1, IQGAP2, IQGAP3, IQSEC1, IQSEC2, IQSEC3, IQUB, IRAG1, IRAG2, IRAK1, IRAK2, IRAK3, IRAK4, IREB2, IRF1, IRF2, IRF2BP1, IRF2BP2,
IRF2BPL, IRF3, IRF4, IRF5, IRF6, IRF7, IRF8, IRF9, IRGM, IRGQ, IRS1, IRS2, IRX2, IRX2-DT, IRX3, IRX4, IRX5, IRX6, ISCA1, ISCA2, ISCU, ISG15, ISG20, ISG20L2, ISL1,
ISL2, ISLR2, ISM1, ISM2, ISOC1, ISOC2, IST1, ISY1, ISYNA1, ITCH, ITFG1, ITFG2, ITGA10, ITGA2B, ITGA3, ITGA4, ITGA5, ITGA6, ITGA7, ITGA9, ITGAE, ITGAL, ITGAM, ITGAV, ITGAX,
ITGB1, ITGB1BP1, ITGB2, ITGB3, ITGB3BP, ITGB4, ITGB5, ITGB7, ITIH1, ITIH2, ITIH3, ITIH4, ITIH6, ITK, ITM2B, ITM2C, ITPA, ITPK1, ITPKA, ITPKB, ITPKC, ITPR1, ITPR2, ITPR3, ITPRID2,
ITPRIP, ITPRIPL2, ITSN1, ITSN2, IVD, IVNS1ABP, IWS1, IYD, IZUMO2, IZUMO4, JADE1, JADE2, JADE3, JAG1, JAGN1, JAK1, JAK2, JAK3, JAKMIP3, JAM3, JAML, JARID2, JAZF1, JDP2, JHY,
JKAMP, JMJD1C, JMJD4, JMJD6, JMJD7, JMJD8, JMY, JOSD1, JOSD2, JPH2, JPH3, JPT1, JPT2, JRK, JRKL, JSRP1, JTB, JUN, JUNB, JUND, JUP, KAAG1, KALRN, KANK1, KANK2,
KANK3, KANK4, KANSL1, KANSL1L, KANSL2, KANSL3, KANTR, KARS1, KASH5, KAT14, KAT2A, KAT2B, KAT5, KAT6A, KAT6B, KAT7, KAT8, KATNA1, KATNAL1, KATNAL2, KATNB1, KATNBL1, KATNIP, KAZALD1, KAZN,
KBTBD11, KBTBD13, KBTBD2, KBTBD3, KBTBD4, KBTBD6, KBTBD7, KBTBD8, KCMF1, KCNA2, KCNA3, KCNAB2, KCNB1, KCNB2, KCNC1, KCNC3, KCNC4, KCND3, KCNE1, KCNF1, KCNG1, KCNG3, KCNH1, KCNH2, KCNH3,
KCNH4, KCNH5, KCNH6, KCNH8, KCNIP2, KCNIP3, KCNIP4, KCNJ11, KCNJ15, KCNJ5, KCNJ5-AS1, KCNJ6, KCNK1, KCNK12, KCNK16, KCNK17, KCNK2, KCNK4, KCNK5, KCNK6, KCNK7, KCNMB4, KCNN1, KCNN2, KCNN4,
KCNQ2, KCNQ4, KCNQ5, KCNS2, KCNS3, KCNT1, KCP, KCTD1, KCTD10, KCTD11, KCTD12, KCTD13, KCTD14, KCTD15, KCTD16, KCTD17, KCTD18, KCTD19, KCTD2, KCTD20, KCTD21, KCTD3, KCTD5, KCTD6, KCTD7,
KCTD8, KCTD9, KDELR1, KDELR2, KDELR3, KDM1A, KDM1B, KDM2A, KDM2B, KDM3A, KDM3B, KDM4A, KDM4B, KDM4C, KDM4D, KDM5A, KDM5B, KDM5C, KDM5D, KDM6A, KDM6B, KDM7A, KDM8, KDSR, KEAP1,
KGD4, KHDC1, KHDC3L, KHDC4, KHDRBS1, KHDRBS3, KHK, KHNYN, KHSRP, KIAA0040, KIAA0232, KIAA0319, KIAA0319L, KIAA0513, KIAA0586, KIAA0753, KIAA0825, KIAA0930, KIAA1143, KIAA1191, KIAA1217, KIAA1328, KIAA1549, KIAA1586, KIAA1614,
KIAA1671, KIAA1755, KIAA1958, KIAA2013, KICS2, KIDINS220, KIF11, KIF12, KIF13A, KIF13B, KIF14, KIF15, KIF16B, KIF17, KIF18A, KIF18B, KIF19, KIF1A, KIF1B, KIF1C, KIF20A, KIF20B, KIF21A, KIF21B, KIF22,
KIF23, KIF26B, KIF27, KIF2A, KIF2C, KIF3A, KIF3B, KIF3C, KIF4A, KIF5B, KIF6, KIF9, KIFAP3, KIFBP, KIFC1, KIFC2, KIFC3, KIN, KIR3DX1, KIRREL2, KIRREL3, KISS1R, KIT, KITLG, KIZ,
KL, KLB, KLC1, KLC2, KLC3, KLC4, KLF10, KLF11, KLF13, KLF15, KLF16, KLF2, KLF3, KLF4, KLF5, KLF6, KLF7, KLHDC1, KLHDC10, KLHDC2, KLHDC3, KLHDC4, KLHDC7A, KLHDC8A, KLHDC8B,
KLHDC9, KLHL11, KLHL12, KLHL13, KLHL17, KLHL18, KLHL2, KLHL20, KLHL21, KLHL22, KLHL23, KLHL24, KLHL25, KLHL26, KLHL27, KLHL28, KLHL31, KLHL32, KLHL36, KLHL38, KLHL41, KLHL42, KLHL5, KLHL6, KLHL7,
KLHL8, KLHL9, KLK10, KLK13, KLK15, KLK6, KLK8, KLKB1, KLLN, KLRG1, KLRG2, KMO, KMT2A, KMT2B, KMT2C, KMT2D, KMT2E, KMT5A, KMT5B, KMT5C, KNDC1, KNG1, KNL1, KNOP1, KNSTRN,
KNTC1, KPNA1, KPNA2, KPNA3, KPNA4, KPNA5, KPNA6, KPNA7, KPNB1, KPTN, KRABD1, KRABD3, KRABD4, KRABD5, KRAS, KRCC1, KREMEN1, KRI1, KRIT1, KRR1, KRT10, KRT10-AS1, KRT14, KRT15, KRT18,
KRT19, KRT23, KRT40, KRT7, KRT72, KRT8, KRT80, KRTAP10-6, KRTAP10-9, KRTAP16-1, KRTAP19-5, KRTAP3-1, KRTAP5-5, KRTAP5-7, KRTAP6-3, KRTCAP2, KRTCAP3, KRTDAP, KSR1, KSR2, KTI12, KTN1, KXD1, KY, KYAT1,
KYAT3, L2HGDH, L3HYPDH, L3MBTL1, L3MBTL2, L3MBTL3, LACC1, LACTB, LACTB2, LACTBL1, LAD1, LAG3, LAGE3, LAIR1, LAMA2, LAMA3, LAMA5, LAMB1, LAMB2, LAMB3, LAMC1, LAMC3, LAMP1, LAMP2, LAMP3,
LAMTOR1, LAMTOR2, LAMTOR3, LAMTOR4, LAMTOR5, LANCL1, LANCL2, LAP3, LAPTM4B, LAPTM5, LARGE1, LARGE2, LARP1, LARP1B, LARP4, LARP4B, LARP7, LARS1, LARS2, LAS1L, LASP1, LAT, LAT2, LATS1, LATS2,
LAX1, LAYN, LBH, LBHD1, LBP, LBR, LBX1, LBX2, LCA5L, LCAT, LCE3A, LCK, LCLAT1, LCMT1, LCMT2, LCN10, LCN12, LCN15, LCN2, LCN6, LCN8, LCOR, LCORL, LCP1, LCP2,
LDAF1, LDAH, LDB1, LDHA, LDHAL6B, LDHB, LDHC, LDHD, LDLR, LDLRAD4, LDLRAP1, LEAP2, LEF1, LEFTY2, LEKR1, LEMD1, LEMD2, LEMD3, LENG1, LENG8, LEO1, LEP, LEPR, LEPROT, LEPROTL1,
LETM1, LETM2, LETMD1, LFNG, LGALS1, LGALS12, LGALS2, LGALS3, LGALS3BP, LGALS8, LGALS9, LGALSL, LGI4, LGMN, LGR4, LGR5, LGR6, LHCGR, LHFPL2, LHFPL4, LHFPL5, LHFPL6, LHPP, LHX1, LHX2,
LHX3, LHX4, LHX6, LIAS, LIAT1, LIF, LIFR, LIG1, LIG3, LIG4, LILRA1, LILRA2, LILRA4, LILRA5, LILRB1, LILRB2, LIM2, LIMA1, LIMCH1, LIMD1, LIMD2, LIME1, LIMK1, LIMK2, LIMS1,
LIMS2, LIN28A, LIN28B, LIN37, LIN52, LIN54, LIN7B, LIN7C, LIN9, LINC02694, LINC02961, LINC03040, LINGO1, LINS1, LIPA, LIPE, LIPT1, LIPT2, LITAF, LITAFD, LIX1, LIX1L, LLGL1, LLGL2, LLPH,
LMAN1, LMAN1L, LMAN2, LMBR1, LMBR1L, LMBRD1, LMBRD2, LMCD1, LMF1, LMF2, LMLN, LMNA, LMNB1, LMNB2, LMNTD2, LMO2, LMO4, LMO7, LMO7DN, LMTK1, LMTK2, LMTK3, LNP1, LNPEP, LNPK,
LNX1, LNX2, LOC102723971, LOC102724159, LOC102724560, LOC102724594, LOC112694756, LOC114841037, LOC645967, LOC730098, LONP1, LONP2, LONRF1, LONRF3, LOX, LOXL1, LOXL2, LOXL3, LPAR1, LPAR2, LPAR3, LPAR6, LPCAT1, LPCAT2, LPCAT3,
LPCAT4, LPGAT1, LPIN1, LPIN2, LPIN3, LPP, LPXN, LRAT, LRATD1, LRATD2, LRBA, LRCH1, LRCH3, LRCH4, LRCOL1, LRFN2, LRFN3, LRFN4, LRFN5, LRG1, LRGUK, LRIF1, LRIG1, LRIG2, LRIG3,
LRMDA, LRP1, LRP10, LRP11, LRP12, LRP2, LRP2BP, LRP3, LRP4, LRP5, LRP5L, LRP6, LRP8, LRPAP1, LRPPRC, LRR1, LRRC1, LRRC14, LRRC17, LRRC20, LRRC23, LRRC24, LRRC25, LRRC27, LRRC28,
LRRC3, LRRC32, LRRC34, LRRC36, LRRC37A3, LRRC37B, LRRC4, LRRC40, LRRC41, LRRC42, LRRC45, LRRC46, LRRC47, LRRC49, LRRC56, LRRC57, LRRC58, LRRC59, LRRC61, LRRC63, LRRC7, LRRC71, LRRC73, LRRC74B, LRRC75B,
LRRC8A, LRRC8B, LRRC8C, LRRC8D, LRRC8E, LRRCC1, LRRD1, LRRFIP1, LRRFIP2, LRRIQ3, LRRK1, LRRK2, LRRN1, LRRTM1, LRSAM1, LRTM2, LRTOMT, LRWD1, LSAMP, LSG1, LSM1, LSM10, LSM11, LSM12, LSM14A,
LSM14B, LSM2, LSM3, LSM4, LSM5, LSM6, LSM7, LSM8, LSMEM2, LSP1, LSR, LSS, LST1, LTA, LTA4H, LTAP1, LTB4R, LTBP1, LTBP2, LTBP3, LTBP4, LTBR, LTC4S, LTK, LTN1,
LTO1, LTV1, LUC7L, LUC7L2, LUC7L3, LURAP1, LUZP1, LVRN, LXN, LY6E, LY6G5C, LY6K, LY86, LY9, LYAR, LYL1, LYN, LYNX1, LYPD2, LYPD3, LYPD4, LYPD5, LYPLA1, LYPLA2, LYPLAL1,
LYRM1, LYRM2, LYRM4, LYRM9, LYSET, LYSMD1, LYSMD2, LYSMD3, LYSMD4, LYST, LYVE1, LYZ, LZIC, LZTFL1, LZTR1, LZTS1, LZTS2, LZTS3, M1AP, M6PR, MAB21L1, MAB21L2, MAB21L3, MAB21L4, MACC1,
MACF1, MACIR, MACO1, MACROD1, MACROH2A1, MAD1L1, MAD2L1, MAD2L1BP, MAD2L2, MADCAM1, MADD, MAEA, MAEL, MAF, MAF1, MAFB, MAFF, MAFG, MAFK, MAG, MAGEF1, MAGI1, MAGI2, MAGI3, MAGIX,
MAGOH, MAGOHB, MAGT1, MAIP1, MAJIN, MAK, MAK16, MALRD1, MALSU1, MALT1, MAMDC2, MAMDC4, MAML1, MAML2, MAML3, MAMLD1, MAMSTR, MAN1A1, MAN1A2, MAN1B1, MAN1C1, MAN2A1, MAN2A2, MAN2B1, MAN2B2,
MAN2C1, MANBA, MANBAL, MANEA, MANEAL, MANF, MANSC1, MAOA, MAOB, MAP1A, MAP1B, MAP1LC3B, MAP1LC3B2, MAP1S, MAP2, MAP2K1, MAP2K2, MAP2K3, MAP2K4, MAP2K5, MAP2K7, MAP3K1, MAP3K10, MAP3K11, MAP3K12,
MAP3K13, MAP3K14, MAP3K15, MAP3K2, MAP3K20, MAP3K21, MAP3K3, MAP3K4, MAP3K5, MAP3K6, MAP3K7, MAP3K7CL, MAP3K8, MAP3K9, MAP4, MAP4K1, MAP4K2, MAP4K3, MAP4K4, MAP4K5, MAP6, MAP6D1, MAP7, MAP7D1, MAP7D3,
MAPDA, MAPK1, MAPK11, MAPK12, MAPK13, MAPK14, MAPK15, MAPK1IP1L, MAPK3, MAPK6, MAPK7, MAPK8, MAPK8IP1, MAPK8IP2, MAPK8IP3, MAPK9, MAPKAP1, MAPKAPK2, MAPKAPK3, MAPKAPK5, MAPKBP1, MAPRE1, MAPRE2, MAPRE3, MAPT,
MARCHF10, MARCHF11, MARCHF2, MARCHF3, MARCHF4, MARCHF5, MARCHF6, MARCHF7, MARCHF8, MARCHF9, MARCKS, MARCKSL1, MARF1, MARK2, MARK3, MARK4, MARS1, MARS2, MARVELD1, MARVELD2, MARVELD3, MASP1, MASP2, MAST1, MAST2,
MAST3, MAST4, MASTL, MAT2A, MAT2B, MATCAP1, MATCAP2, MATK, MATN1, MATN2, MATN3, MATR3, MAU2, MAVS, MAX, MAZ, MB, MB21D2, MBD1, MBD2, MBD3, MBD3L1, MBD4, MBD5, MBD6,
MBIP, MBL2, MBLAC1, MBLAC2, MBNL1, MBNL2, MBNL3, MBOAT1, MBOAT2, MBOAT4, MBOAT7, MBP, MBTD1, MBTPS1, MBTPS2, MC1R, MC5R, MCAM, MCAT, MCC, MCCC1, MCCC2, MCEE, MCEMP1, MCF2L,
MCF2L2, MCFD2, MCHR1, MCIDAS, MCL1, MCM10, MCM2, MCM3, MCM3AP, MCM4, MCM5, MCM6, MCM7, MCM8, MCM9, MCMBP, MCMDC2, MCOLN1, MCOLN2, MCPH1, MCRIP1, MCRIP2, MCRS1, MCTP1, MCTP2,
MCU, MCUB, MCUR1, MDC1, MDFI, MDFIC, MDGA1, MDGA2, MDH1, MDH1B, MDH2, MDK, MDM2, MDM4, MDN1, MDP1, ME1, ME2, ME3, MEA1, MEAF6, MEAK7, MECP2, MECR, MED1,
MED10, MED11, MED12, MED12L, MED13, MED13L, MED14, MED15, MED16, MED17, MED18, MED19, MED20, MED21, MED22, MED23, MED24, MED25, MED26, MED27, MED28, MED29, MED30, MED31, MED4,
MED6, MED7, MED8, MED9, MEF2A, MEF2B, MEF2C, MEF2D, MEFV, MEGF6, MEGF8, MEGF9, MEIG1, MEIKIN, MEIOB, MEIOC, MEIOSIN, MEIS1, MEIS2, MEIS3, MELK, MELTF, MEMO1, MEN1, MEP1A,
MEPCE, MERTK, MESD, MESP1, MESP2, MEST, MET, METAP1, METAP1D, METAP2, METRN, METRNL, METTL1, METTL13, METTL14, METTL15, METTL16, METTL17, METTL18, METTL21A, METTL22, METTL23, METTL24, METTL25, METTL25B,
METTL26, METTL27, METTL2A, METTL2B, METTL3, METTL4, METTL5, METTL6, METTL8, METTL9, MEX3A, MEX3B, MEX3C, MEX3D, MFAP1, MFAP3, MFAP3L, MFAP4, MFF, MFGE8, MFHAS1, MFN1, MFN2, MFNG, MFRP,
MFSD1, MFSD11, MFSD12, MFSD2A, MFSD2B, MFSD6, MFSD6L, MFSD8, MGA, MGAT1, MGAT2, MGAT3, MGAT4A, MGAT4B, MGAT4D, MGAT5, MGAT5B, MGLL, MGME1, MGMT, MGRN1, MGST1, MGST2, MGST3, MIA2,
MIA3, MIB1, MIB2, MICAL1, MICAL2, MICAL3, MICALL1, MICALL2, MICB, MICOS10, MICOS10-NBL1, MICOS13, MICU1, MICU2, MICU3, MID1IP1, MIDEAS, MIDN, MIEF1, MIEF2, MIEN1, MIER1, MIER2, MIER3, MIF,
MIF4GD, MIGA1, MIGA2, MIIP, MILR1, MIMS1, MIMS2, MINAR1, MINDY1, MINDY2, MINDY3, MINDY4, MINDY4B, MINK1, MINPP1, MIOS, MIOX, MIPEP, MIPOL1, MIR1915HG, MIR9-1HG, MIS12, MIS18A, MIS18BP1, MISFA,
MISO1, MISP, MISP3, MITD1, MITF, MIX23, MIXL1, MKI67, MKKS, MKLN1, MKNK1, MKNK2, MKRN1, MKRN2, MKRN3, MKS1, MKX, MLEC, MLF2, MLH1, MLH3, MLKL, MLLT1, MLLT10, MLLT3,
MLLT6, MLPH, MLST8, MLX, MLXIP, MLXIPL, MLYCD, MMAA, MMAB, MMACHC, MMD, MMEL1, MMGT1, MMP11, MMP15, MMP17, MMP19, MMP2, MMP20, MMP24OS, MMP25, MMP28, MMP3, MMP9, MMRN2,
MMS19, MMS22L, MMUT, MNAT1, MND1, MNMIP1, MNS1, MNT, MNX1, MOAP1, MOB1A, MOB1B, MOB2, MOB3A, MOB3B, MOB3C, MOB4, MOCOS, MOCS1, MOCS2, MOCS3, MOGAT1, MOGAT3, MOGS, MOK,
MON1A, MON1B, MON2, MORC2, MORC3, MORF4L1, MORF4L2, MORN1, MORN2, MORN5, MOSMO, MOSPD1, MOSPD2, MOSPD3, MOV10, MOV10L1, MPC1, MPC2, MPDU1, MPDZ, MPG, MPHOSPH10, MPHOSPH6, MPHOSPH8, MPHOSPH9,
MPI, MPIG6B, MPLKIP, MPND, MPO, MPP1, MPP2, MPP3, MPP7, MPPE1, MPPED2, MPRIP, MPST, MPV17, MPV17L2, MPZ, MPZL1, MPZL2, MRAS, MRC2, MRE11, MREG, MRFAP1, MRFAP1L1, MRGBP,
MRGPRD, MRGPRX4, MRI1, MRM1, MRM2, MRM3, MRNIP, MRO, MROH1, MROH2A, MROH5, MROH6, MROH7, MROH8, MRPL1, MRPL10, MRPL11, MRPL12, MRPL13, MRPL14, MRPL15, MRPL16, MRPL17, MRPL18, MRPL19
